Organism: Mus musculus
Source: Enrichr library MGI Mammalian Phenotype 2017
Set type: genes associated with a phenotype

Genes (126):
Abca12, Akt1, Alkbh1, Ano6, Atf4, Baz1b, Birc6, Bmp7, Bmper, Brd7, Cadm1, Caprin1, Carm1, Ccp110, Cdkn1c, Chat, Chd2, Cited2, Cntrl, Col27a1, Col2a1, Cpap, Creb1, Csf2, Cxcr4,
Daam1, Dgkd, Dlg1, Dppa4, E2f4, Eef2, Egfr, Elovl4, Eri1, Fbxw8, Fgf10, Fgfr2, Flnc, Fos, Foxc1, Frs2, Fst, Fubp1, Gabpa, Ghr, Gjb2, Glg1, Grb10, Hba, Hic1,
Hlx, Hspa5, Ihh, Itgb1, Jak1, Jmjd6, Kat2a, Kcnj13, Kdm2b, Kdm6b, Kidins220, Kit, Kitl, Lama5, Lamc1, Larp7, Lig4, Lmnb1, Lpar4, Lsr, Mad2l2, Med31, Mest, Met, Mia3,
Mnt, Mnx1, Mgat2, Morf4l1, Mycn, Nfib, Nipbl, Nog, Myc, Nova1, Nprl3, Nsd2, Nxn, Pak1ip1, Patz1, Pax6, Pdgfa, Pds5a, Phf20, Pknox1, Polr2a, Pomgnt2, Ppard, Psen1, Pth1r,
Rec8, Rgcc, Rxra, Safb, Scrib, Senp1, Shh, Ski, Smarcad1, Smc6, Sod2, Ssr1, Stag1, Stx1a, Sucla2, Terc, Tex19.1, Tnip1, Tnnt3, TP63, Trim71, Trpm6, Vangl2, Vcan, Ybx1,
Sp2

Gene set: MP:0004200 decreased fetal size
